Cell type: Dividing cell, Lung
Species: Homo sapiens
Database: CellMarker 2.0
Papers: scRNA-seq assessment of the human lung, spleen, and esophagus tissue stability after cold preservation. Genome biology 2020 (PMID 31892341)
Tissue: Lung
Condition: normal

Marker genes (2):
- MKI67 (marker of proliferation Ki-67): experiment (PMID 31892341)
- CDK1 (cyclin dependent kinase 1): experiment (PMID 31892341)
